PMC9814437-12953 2022 201 MOESM5 ESM.xlsx-Up Pathway2Protein-Gene Name
Homo sapiens, Enrichr library Rummagene signatures

Study: PMC9814437
Set type: gene sets mined from supplementary tables of open-access papers
Resource: https://rummagene.com/

Labelled up (25):
APOBEC3B, APOBEC3D, APOBEC3F, APOBEC3G, APOBEC3H, BUB3, CPSF1, CUL4B, CYFIP1, DDX20, GPD2, GYG1, KDM3B, MAT2B, ME1, MYO1C, NAGLU, NBN, SCO2, SF3A1, SF3B3, SUCLA2, TBK1, TTF2, VCP
